Set: negative regulation of alpha-beta t cell differentiation
Species: Homo sapiens
Database: Harmonizome dataset GO Biological Process Annotations
Description: Any process that stops, prevents, or reduces the frequency, rate or extent of alpha-beta T cell differentiation. (Gene Ontology, GO_0046639)
Link: http://amigo.geneontology.org/amigo/term/GO:0046639
Set type: biological process
Association: gene-biological process associations from curated gene annotations
Measurement: association by literature curation

Genes (12):
GLI3, FOXP3, JAK3, SOCS5, IHH, RC3H1, TNFSF4, SHH, BCL6, IL4R, HLX, IL4
